Transcription factor: RBSN (rabenosyn, RAB effector)
Species: Homo sapiens
Database: ChEA3 tissue library, adipose
Content: genes co-expressed with the factor in samples of this tissue

Co-expressed genes (300):
ZNF507, ZNF8, ZNF585A, RAD51D, STK3, LRIG2, GABPB2, USF3, ZNF587, TCEANC2, CSPG4P12, ZNF264, PLEKHM3, NFX1, SCAI, RBMS2, ZNF347, PHF3, FBXL20, CNTRL, VTI1A, GOLGB1, PCM1, MRRF, SAMD8,
NR2C2, ASH1L, TAF8, ZNF431, RSF1, ZBTB25, CYB5R5, DICER1, ZSCAN25, HELZ, NSUN4, TYW5, SP1, DENND2C, ARHGEF9, DIAPH2, MDM4, CFLAR, KDM3B, TRMT10B, CLASP1, TFDP2, VIRMA, RP11-274B21.1, NRDE2,
SPEF2, KIF13A, AGO3, ZNF677, GIGYF2, SH3D19, DDHD1, NR3C2, GOLGA8R, RBM28, CLASP2, ZNF585B, ZBTB37, ZNF445, CAPS2, ICE2, NHSL2, ZSCAN30, ZNF791, PCBD2, KAT6B, MPV17L, SCAND2P, KAT6A, SPIDR,
AVL9, KIF1B, MYCBP2, KCNB1, ZNF665, FIGN, BDP1, KMT2A, ZNF623, ALMS1, ZNF234, CCDC30, ZNF7, UBN2, UTRN, ABCC9, VPS13B, ZNF292, LRRC57, MTPAP, TPR, SEC24B, ZNF621, C2CD2, BTBD7,
PHACTR4, SMYD4, NSD3, ZNF721, ATF7IP, BAZ2B, BRAF, ZNF440, ZNF136, ELK4, GFOD2, ALG11, SECISBP2, MAML2, SMARCA2, ZNF667, KMT2C, CCDC90B, GOSR1, EYS, PEAK1, LARP4B, ZNF549, SBNO1, TRIP11,
SETD7, ZKSCAN3, ZNF470, ICE1, ZNF713, SMAD2, ODF2L, C2orf68, SYT2, ABI2, SYNRG, SACK1F, CDC73, RFX7, ZNF737, ZNF814, PPP1R12B, PARP11, DRC8, FAM117B, ZNF519, ARHGAP21, CHD6, ERC1, XRN1,
PIK3C2A, WNK1, ZNF660, SANBR, THAP6, SLC60A2, MBD5, MLH3, DDI2, TMED8, GOLGA4, FOXJ3, CCDC149, AFF1, ZFP14, SLFN12L, ZFYVE26, AKAP11, SOS2, GAB1, PCDH19, HYPK, BPTF, CCDC125, DNAL1,
TUT4, ZNF714, SPDYE16, ZNF606, PCDHB13, ANKRD36B, CTD-2245F17.3, AKR1B15, ZNF134, HYKK, PEX26, ZFHX4, GALR1, EIF4EBP2, NCOA1, MLLT10, ATP9A, KANSL1L, SOX5, QTRT2, PLEKHA5, AHI1, ZNF708, NCBP3, ZNF236,
ITSN1, BOD1L1, TRAF6, MCM9, RPAP2, CNOT4, PRDM2, REL, STARD9, NCOA6, FBXW12, ZNF280D, KDM5A, OLA1P3, MANSC1, NEU3, MAPKAPK5, MAP7D3, ALPK1, ZNF532, SSBP2, CCL28, ZNF555, SLC30A4, USP13,
ESYT2, FAM47E, TERF1, DZIP3, RP11-226E21.4, CBFA2T2, BRWD3, GPATCH8, CFAP251, KRABD2, SFT2D2, SIN3A, C2CD3, MRTFB, BICRAL, EFHC1, SHPRH, GMEB1, SLK, QSER1, XPNPEP3, MYORG, MPHOSPH8, CYP4V2, CYB5R4,
CDC42BPA, TTC34, ZNF670-ZNF695, SLC2A11, NBPF9, PHC3, INTU, ASXL2, ZNF595, ZNF471, SPEN, CEP350, KIF16B, CAMSAP2, ZNF141, DOCK1, TJP1, RBMS3, HELB, FGF13, MED13L, RNFT2, NF1, ZNF587B, PDE6A,
C4BPB, ZNF493, UNC80, TMC2, CRTC3, SLC35D4, EP300, WHAMMP3, POU2F1, ZNF160, PCDHB11, KIF6, ATG2B, PATE4, GATAD2B, BRD10, SLC27A5, SLC35E3, NOPCHAP1, LATS1, CATSPER2, RMND5A, NPAT, GK5, MYLK3
